Organism: Mus musculus (genes given as human orthologs)
Source: Harmonizome dataset Allen Brain Atlas Adult Mouse Brain Tissue Gene Expression Profiles
Set type: tissue
Association: gene-tissue associations by differential expression of gene across tissues
Measurement: gene expression by in situ hybridization

High expression (712):
TRPM7, SQSTM1, IGFBP2, HADHB, ABHD2, SV2A, SLC31A1, CLDN1, CGNL1, AZGP1, RP2, NECAP1, PABIR1, ATP11C, CDV3, CFLAR, SLC22A17, ALDH2, COX7B, HSPA5, OR6F1, PM20D1, COL11A2, TMEM61, ACY3,
PCOLCE2, MOXD1, CLPTM1, SMPDL3A, OGDH, MAP1LC3B, LIMD1, SLC23A2, IBTK, TMX2, CHCHD10, CTSV, NAGLU, C4orf51, SERPINF1, PDIA6, MAP2K7, EMB, SLC16A1, CST3, ATP13A2, CKLF, TMEM72, SELENOS, GPX2,
LAMB1, SOSTDC1, KRT18, CA5A, COL9A2, ITPKB, UBE2U, FOXR1, PMEPA1, STARD9, MTRF1L, ELOVL7, ERLIN2, MRPS10, PRKDC, PGK1, CLMB, MUL1, NDUFA3, CAB39L, CUL4B, RAB33B, RABGAP1, BLOC1S1, KL,
C1QBP, AQP1, SRP19, COG7, IGSF23, SPINT2, HIGD2A, LGALS2, CD82, SCARF2, CYB561, FANCM, NDUFA9, TCN2, SRSF9, WLS, PRDM11, CYP7A1, TMEM176B, ATP5MK, TBC1D9, RIT2, NFE2L1, TPT1, SUSD1,
PBXIP1, SLC24A5, COBLL1, ZNF106, MIER3, SNAP23, AHCYL2, SARAF, NOX1, DYNLT3, OSGIN2, CA14, ASB14, CLK2, NT5C3B, TC2N, IFNLR1, MDH1, ABCA4, TTR, FOXA3, SOX21, SF3B2, PLXNB2, ZFP69,
SGK1, MAVS, SRP72, RIDA, STRA6, MIMS1, FNDC5, OGDHL, CIAPIN1, GPX4, CPT1A, NXPE2, SDAD1, CKB, WFDC2, CAND1, PCYOX1, RPL13, DRC7, UQCR11, HELQ, RNASET2, CRISP1, USP39, NEK9,
DDX49, PRPS2, NICN1, RAB22A, FKBP2, PABPC1L, UQCR10, SLC4A5, TYMP, FOLR1, BBOF1, CCND3, SMG8, RNF217, DSTYK, PPIB, PPA1, BOD1L1, SOD3, APOO, CDS1, VAT1L, RPL7, LY6G5B, MIX23,
HMOX1, RNF212, STAU2, DNAJC1, GTF2F1, RPS15A, ZKSCAN5, ATAD3A, CLIC3, ACAD8, PHOX2A, RLIM, MSGN1, CTNNA1, CSRP2, PLEKHM2, MDGA1, RABEP1, FAM229B, VPS29, TMEM237, C6orf118, ACE, GPA33, AMFR,
SNTB1, DDX59, PKD2L1, KIF1C, SRP68, PRORP, NELFB, SDHB, ADGRV1, DBI, RBP1, MRPL13, FZD4, TYSND1, KIF9, TGFB2, MRPS7, AQP11, NDC1, MAP1LC3A, SH3BGRL2, GAS6, TXLNG, PSMC3, EXOC3L1,
ATG9B, RAB11B, ATG3, TMED10, ZNHIT2, LEMD3, DMRTA1, RPS17, AUH, DHX37, F5, MKKS, LUM, TTN, IGDCC4, VCAM1, GLRX3, SLC19A1, NDUFA10, HEMK1, CS, PARN, BMP6, TLN1, RECQL4,
CEP85, GTF2E1, TP53INP2, CHID1, ACBD4, FBXO33, RABAC1, RAVER1, SEMA3B, CYP4F2, ITGB2, CA2, GRSF1, COG5, FBXO7, TTC38, MRPL49, P3H2, RHOQ, CPED1, WRAP53, USP20, ETFB, NANOS3, RP1,
TMEM252, NDUFS8, DMXL1, PRKAR2A, GOT2, SNORC, NDUFB10, HERPUD1, DDX52, ATP11A, RASSF4, FAM81B, NDUFAF5, PDPN, NDUFA2, MSH3, SS18, LGALS3BP, HMCES, ATP5PD, MRPL34, PLEKHG3, SLC10A6, TBC1D15, ST6GALNAC2,
CRIP3, PREP, KDM5D, RAP1GAP2, BICC1, TMEM135, LRRC72, RSPH14, ODR4, CLN8, CSGALNACT2, GATA1, PLEKHN1, PTGR2, HNRNPA2B1, NXN, HOXC9, SCAPER, ITGB5, DCAF11, PRR32, MSX1, DOCK6, STIP1, ALDH7A1,
CD63, NDUFAF7, TAFA5, DHRS13, KRT73, CCDC174, PCDHB1, MAST2, DACH1, ALPL, UBXN1, TAF6, CD69, WARS1, ATOX1, SFXN4, IL11RA, ZNF169, ARSK, DBH, WASHC5, LOXL2, CFAP206, AP1G1, LAPTM4A,
PRXL2A, ETFA, FAM227A, OLFML1, TCAIM, BGN, F13A1, HSPA4L, CCT2, TTC21A, INMT, CLDN2, PIKFYVE, CRIPT, CFAP126, B2M, LTAP1, HFE, NPC2, ZBTB49, SHLD1, TRMT2B, MTHFD1, PATJ, TECRL,
SHCBP1L, DDX21, MS4A5, MAP3K4, CCT8, LRPPRC, ELAVL1, RCN2, IGFBP7, MON1A, PYROXD2, DSG2, RALGPS1, ZUP1, PWWP3B, DGLUCY, LETM1, ADPRM, TOP3B, F11R, LLGL1, DRAP1, PPP2R2D, CLDN23, METTL15,
JAK3, TRPM3, TM4SF1, MISO1, RUSF1, SLC39A13, FXYD1, EPHX1, MIER1, EGFLAM, RBM47, PIF1, NTAQ1, PYGB, STX17, UCHL1, LMNTD2, NOM1, SMIM23, DMAC2, C11orf97, SPARCL1, BLTP2, KCNE2, SELENOO,
SH2D1B, PRMT3, APOL2, ALKBH5, CCDC38, PIM2, ING3, SH2D3C, DISP1, EMX2, CD9, CACFD1, PPFIBP2, INHBA, LRRC3C, TRIM66, WDR77, HAGHL, LIN7C, NDUFA1, TADA2B, AEN, TXLNA, GABPB1, AVPR2,
SMIM14, MKRN2OS, C1orf146, NMNAT1, SLC24A4, KRT34, DVL3, ARL6IP6, ISCA2, MRPL52, FOXO4, FRMPD4, ATP5PO, CATSPER2, FHAD1, ATL3, RNF141, PTRHD1, C12orf56, KPLCE, CPEB2, NDUFB2, THOC5, HPDL, PYROXD1,
TRIM7, CCDC117, MOB4, DPYSL2, GM2A, NPM3, TARS2, BICD2, CEBPG, EFR3B, LRRC59, CES4A, AOPEP, GREB1L, ACADL, TMEM225, NEIL1, CEPT1, MICALL2, PC, TMEM69, SLC26A11, AKR1B1, SLC5A3, PRODH2,
DIP2C, GPATCH11, GPBP1L1, CLCN7, PAIP1, FASTKD2, COL8A2, PANX2, NDUFA7, UBE2L3, PCDHGA3, NRSN1, ARL3, HMBOX1, EIF3H, GNPDA2, PPP2R3C, CLDN4, ADAMTSL2, C5orf15, DTNBP1, LAMB2, AP3M1, PRPF18, PHKG2,
PNPO, ATP5MG, TMEM37, OC90, SPSB1, OSM, MRM1, DEPDC5, NIPSNAP1, EPPK1, C19orf53, SLC29A4, EIF2A, HEXA, ONECUT1, NIBAN2, EBAG9, HTR2C, KICS2, PLCL1, SAXO4, LMNA, CDX4, DFFB, VEGFD,
MARCHF11, COL9A3, ING1, ABCA13, ZNF112, SYMPK, SULF1, RGN, HSP90B1, TTLL7, ING5, MAEL, BLTP3B, PGCKA1, TOR2A, DGUOK, COL8A1, RRAGA, EFS, MICB, TM9SF2, ISCU, TNS1, TMED3, HS6ST2,
PLEKHA8, TIMP3, NAXE, PDZD7, TFAM, STEAP1, PLEKHG2, CTNNAL1, CLINT1, GORASP2, PSMB9, MGAT4B, WDR86, PSTK, F11, SORBS3, FBXO9, VPS4B, ZPBP, FRMPD1, RDH5, KDM4D, ESRRG, STRA13, SPTSSA,
TMEM106A, DESI2, MRPL24, RHOV, CLGN, MRPL17, SLC6A2, TMEM207, LIN52, TMEM192, COX4I1, KLHDC7A, ZBTB40, LIPT2, CALML4, CLTC, PLEKHH2, LRRC47, CHCHD7, DEXI, USP8, CDR2L, MYL6, ANKRD34B, MRPL20,
PARP4, ENO3, FAM216A, PTPRB, PLA2G7, TPCN1, SLC25A39, BLOC1S5, SUCLG1, SPTSSB, TOR1AIP1, RANBP6, REL, ERVFRD-1, IPO4, GADD45GIP1, ELAVL2, ARL6IP1, DPP7, NIPA1, SPATA18, EIF3K, IRGQ, ZNF326, PSMB6,
RARRES2, LASP1, MLLT1, EXOSC1, SLC25A11, DNAJC9, LVRN, BRS3, GAN, LAMC3, SH3GL1, DLST, POLDIP3, AARD, SDCBP, LRRC10B, GOLGB1, BICD1, CD164, TNPO1, TMC5, DCUN1D1, LRRC52, NDUFS3, NAP1L4,
IL6R, MUS81, FXR1, RNF7, WDFY3, KLRD1, DNER, C8B, KLHDC10, PRRX1, SLC20A2, C1QTNF5, NTN4, FANCE, CAPN15, TSPAN12, VSIG10, MRS2, DPEP1, RASAL3, TINAG, PLS1, MPC2, PID1, LAMP2,
ZNF398, ZNF397, SLC27A1, MECOM, KLHL38, MVB12A, PSMC1, ALS2, THOC7, ACAD11, IVD, TTC33

Low expression (528):
RAD54B, EPN2, CDK19, LAP3, POLR2C, SMC4, CNGA1, RNPC3, ACSF3, KLHL10, DOK3, TSPAN14, DHFR, KLK12, APPBP2, ZMAT5, RPAP2, HOXC12, JPH4, CHST6, OR8H1, SECISBP2L, DAB1, MICAL1, RIMS2,
TOMM6, AMACR, LOXL4, NATD1, OPLAH, METAP2, IL18R1, PLA2G15, PACRGL, PLB1, IPO13, ACO1, THAP1, SSU72, ZDHHC4, MISP, ARHGAP17, RP1L1, ARPP21, RHEBL1, EXTL3, BNC1, EEPD1, TMCC3, DDX39B,
SSH2, TTC8, LHX2, ILKAP, AGER, SIRPB1, VSIR, PQBP1, RBM19, PRMT2IP, CDKL5, RPS6KB1, PROC, LIPG, YY1, AP5M1, SERPINA1, GSC, DNTTIP1, NCAPH, HGD, CCN3, LITAF, ZSCAN20, NEUROD4,
FAM180A, PPP1R9B, PKHD1L1, DNASE1L3, XRCC2, ZPR1, CD5, RASL10A, ARFIP2, KRI1, TOP1, PPWD1, ARHGEF25, TMEM144, ANGPT2, AVP, RNF144B, P2RX1, ZSWIM1, CPA4, MYADM, IL2RB, PKDREJ, SSTR4, RGS18,
VAX1, HIP1, NXNL1, SPINDOC, POLR3H, SLC17A4, SLC38A11, STMN4, SLA2, TENM4, DKK2, ARF3, FCER2, SERPINB13, SQOR, CDH16, CAV3, SLC49A4, ZNF22, ARG1, GRPR, SLC25A38, HBS1L, DSCAML1, SKA2,
ARHGAP19, RSPO4, RPUSD1, ASIC4, SPATA2L, TNRC18, RAD51AP1, CCDC59, POP4, FUBP1, RALGDS, P3H3, DPF1, CARD11, BTBD3, H2AC15, SLC16A11, RCC1, NMD3, CBX2, GLOD5, METTL22, LRIT2, SSTR1, CRY2,
FAM53A, CRLS1, SMC5, PRSS23, SSRP1, DENND4A, ARHGEF6, ACOT12, MAJIN, MAN1C1, PSMA8, CZIB, CSN3, ANKRD13C, PELI3, AIPL1, CD300C, EIF3M, PIWIL1, PELI1, ARG2, CHST4, GTF2E2, SLC31A2, DKKL1,
GABRA4, PTDSS2, GABBR2, CEP95, DGKK, ILF2, FEM1A, DTYMK, RARS2, PRKAG2, TMC1, PLK4, POLR1H, CDCA5, KCNJ6, C14orf39, UBE2D1, GOLT1A, RASSF1, LHX6, SORCS3, LAMC1, PNMT, HTR1A, LRTM1,
EIF4EBP2, CR1L, SHANK3, ARHGEF2, GAB3, RETREG1, LPCAT3, RBSN, POLR2H, KCNK16, MARVELD2, STC1, MYH4, EPHA7, CSF1, INPP1, ETS2, S100G, TBC1D16, HARS2, MGAT1, ZEB2, AADAT, USP42, CASP4,
LRRC25, MPZ, WDR36, SLC33A2, MYO1G, SERPINI2, BCL7C, ZSWIM3, PPEF2, SUSD6, SMPD4, PCDHB4, VTI1B, PLEKHG5, ULK3, SSH3, SI, GRK5, LINGO1, LPAR4, ADD1, SCYL3, ATP12A, CDC20, RYR1,
NUP88, CDC25C, PPM1D, IFT57, SMYD1, NOL3, HOXB4, PIK3C2G, MARCKSL1, FAM171B, TRAFD1, HEPACAM, F2RL1, KCNH5, MID1IP1, THBS4, TAC3, HTRA1, TMEM213, VPS37C, SART3, ARSI, CDCA3, DUOXA1, GCH1,
ANKS4B, SYT5, POLD1, MTERF4, NTM, SLC66A1, SPTLC3, GSTA3, FERMT1, NPY1R, RBM18, TBR1, ISY1-RAB43, EVA1C, PRKCZ, DPYS, MRNIP, KBTBD11, TRPC4, MCM3, OR10P1, CALHM5, KNG1, PAN3, SLC17A9,
FAM241B, BHLHA15, IL27RA, GOLGA7, POU2F2, SNED1, TFPT, CCDC77, GABRB2, RTN1, HOOK2, ERLEC1, CAMK2B, FGG, CYRIA, PHF23, VMA22, SEMA4D, FRAT1, CA4, HMBS, NME3, SLC6A3, KCNQ5, XPO1,
HEATR1, SEC22A, TMC8, HIGD1C, BCL11B, AMBN, TEP1, CSNK2A1, LIX1, ZNF496, OR1I1, SERPINA10, RORB, ZNF623, GBA2, CDH4, GABRP, CD38, AADAC, LYZL1, IL18BP, SOX8, SYK, TUBB2A, HS3ST1,
RFX7, NUP35, CBR3, SLC6A6, TGFB1I1, MYOCD, PICALM, DUSP6, PLA2G2F, TUT7, OR9A2, FGD2, ILK, ERBB2, NFU1, PFAS, FIGLA, UCMA, CD300E, CWC15, MYEF2, ASXL3, SHTN1, LIME1, TXNL4B,
CSMD1, LTF, MYBL1, METTL8, EXTL1, PLAC1, PCDHB12, CPB2, IFNGR2, GRM3, P2RX7, GRHL1, SIRPA, OMA1, PTGES3L, NABP2, SETD4, RGS16, RALBP1, GET4, GPANK1, BNIP2, PES1, OR52B2, PYY,
EPCAM, OR10S1, NOC2L, TIPIN, NHLH1, UHRF1, POLR2K, PRKAR2B, ITGB7, CPLANE1, TSLP, RAMP1, SLC35E2B, FNBP4, CDK2, DISC1, ATP11B, BRD3, YIPF4, C1QTNF9B, MUC13, GNMT, MFAP2, NT5C1B, SERP2,
ADA, SH3RF2, ETV4, PLPP7, SGCZ, BRINP1, UQCC4, INF2, ZMYND15, TUBG2, CA8, SEBOX, KCNK18, HHIPL1, PTPN2, POU4F2, UNC45A, NOPCHAP1, TNR, ALG9, DYNC1LI1, PRSS16, CCNC, ATXN7L3B, SPINK1,
MCPH1, CIT, FGF4, LHFPL2, CRACDL, TMEFF1, CPSF7, ZDHHC6, CDCA8, ETV5, GTF3A, MUC15, FAIM, OSBPL11, ANKRD2, DLGAP1, CCNT2, GNAI1, TCEAL7, CUTC, SLC68A1, XRN2, OBI1, TRAF1, WAC,
C1D, FHL5, PROZ, RTP4, PAFAH1B2, GRIN2B, NCAPH2, RCAN1, NR4A1, MPZL2, ALX4, TMEM121B, NADK, SH2D4B, CDRT4, PTPRU, DLG1, STC2, ECT2, CREB5, ARHGAP4, DSC3, ADCK5, CCDC169, SENP3,
ARHGAP1, CXCL13, ACVR2B, LCOR, PDE6A, PRR3, HTRA3, MIOS, NUDT16, DTD2, MCM7, SIX3, GBP5, CSTF3, FIS1, MPP3, CERCAM, DHRS11, BAZ1B, MOV10, RFC4, RPP21, NUDT21, NPTX2, SLC22A3,
VEZF1, C11orf68, POLE

Gene set: periventricular stratum of r4Ve
